# Radial glia cells

Organism: Homo sapiens
Source: PanglaoDB
Organ: Brain
Germ layer: Ectoderm

Canonical markers (14):
- PDGFD (platelet derived growth factor D)
- SLC1A3 (solute carrier family 1 member 3)
- HES5 (hes family bHLH transcription factor 5)
- RIIAD1 (regulatory subunit of type II PKA R-subunit domain containing 1)
- AXIN2 (axin 2)
- NOTCH3 (notch receptor 3)
- GLI3 (GLI family zinc finger 3)
- PAX6 (paired box 6)
- VCAM1 (vascular cell adhesion molecule 1)
- OLIG2 (oligodendrocyte transcription factor 2)
- EMX2 (empty spiracles homeobox 2)
- CDH4 (cadherin 4)
- SPRY1 (sprouty RTK signaling antagonist 1)
- GFAP (glial fibrillary acidic protein)
